Ferroptosis drivers, FerrDb: gene and evidence
Organism: Homo sapiens
Each line gives the evidence, then the gene.

not given [TIMM9 promotes Ferroptosis; screened; PMID 32939090] -> TIMM9
not given [DCAF7 promotes Ferroptosis; screened; PMID 32939090] -> DCAF7
not given [LCE2C promotes Ferroptosis; screened; PMID 32939090] -> LCE2C
Genome-wide CRISPR screens identify peroxisome components as contributors to ferroptosis susceptibility [FAR1 promotes PUFA-ePLs, PUFA-ePLs promotes Ferroptosis; validated; PMID 32939090] Inactivation of FAR1 diminishes SFA-dependent ferroptosis [FAR1 promotes Ferroptosis; validated; PMID 33731874] -> FAR1
not given [PHF21A promotes Ferroptosis; screened; PMID 32939090] -> PHF21A
not given [SMAD7 promotes Ferroptosis; screened; PMID 32939090] -> SMAD7
not given [LYRM1 promotes Ferroptosis; screened; PMID 32939090] -> LYRM1
not given [AMN promotes Ferroptosis; screened; PMID 32939090] -> AMN
Genome-wide CRISPR screens identify peroxisome components as contributors to ferroptosis susceptibility [PEX3 promotes PUFA-ePLs, PUFA-ePLs promotes Ferroptosis; validated; PMID 32939090] -> PEX3
not given [MTCH1 promotes Ferroptosis; screened; PMID 32939090] -> MTCH1
Overexpression of ACADSB inhibits CRC cell migration, invasion, and proliferation, while ACADSB knockdown has the opposite effect. More importantly, the study finds that ACADSB negatively regulates expression of glutathione reductase and glutathione peroxidase 4, the two main enzymes responsible for clearing glutathione (GSH) in CRC cells [ACADSB inhibits GSR, GSR inhibits Ferroptosis, ACADSB inhibits GPX4, GPX4 inhibits Ferroptosis, ACADSB inhibits GSH, GSH inhibits Ferroptosis; deduced; PMID 32776663] -> ACADSB
PVT1 silencing or miR-214 overexpression significantly reduced infarct size and suppressed ferroptosis in vivo [PVT1 promotes Ferroptosis; validated; PMID 32827544] -> PVT1
These evidences suggested cIARS to be a positive regulator of ferroptosis in HCC cells [hsa_circ_0008367 promotes Ferroptosis; validated; PMID 32802409] -> hsa_circ_0008367
Loss of hepatic Slc39a14 protects against ferroptosis-induced liver fibrosis in Trf-LKO mice [SLC39A14 promotes Ferroptosis; validated; PMID 32374849] ZIP14 is involved in iron deposition and triggers ferroptosis in diabetic nephropathy [SLC39A14 promotes Ferroptosis; validated; PMID 35641158] Inhibition of Slc39a14/Slc39a8 reduce vascular calcification via alleviating iron overload induced ferroptosis in vascular smooth muscle cells [SLC39A14 promotes Ferroptosis; validated; PMID 38812011] Inhibition of SLC39A14 alleviated silica-induced ferroptosis and EMT [SLC39A14 promotes Ferroptosis; validated; PMID 39111583] -> SLC39A14
Inhibition of MLK3 improves cardiac function and inhibits ferroptosis at week 8 of TAC [MAP3K11 promotes Ferroptosis; validated; PMID 32710001] Silence of MLK3 alleviated LPS-induced ferroptosis in MLE12 cells [MAP3K11 promotes p53, p53 inhibits GPX4, GPX4 inhibits  Ferroptosis; validated; PMID 35247112] -> MAP3K11
Silence of GSK-3β blocked erastin-induced ferroptosis with less production of ROS and malondialdehyde (MDA) via upregulation of GPX4 and downregulation of arachidonate 15-lipoxygenase (Alox15), overexpression of GSK-3β enhanced erastin-triggered ferroptosis with elevated ROS and MDA [GSK3B promotes Lipid ROS, Lipid ROS promotes Ferroptosis, GSK3B inhibits GPX4, GPX4 inhibits Ferroptosis; validated; PMID 32642794] GSK-3β knockdown suppresses erastin-induced ferroptosis [GSK3B promotes labile iron, labile iron promotes Ferroptosis; validated; PMID 34732689] Inhibition of GSK-3β using SB216763 alleviated LECs ferroptosis [GSK3B promotes Ferroptosis; validated; PMID 37156294] -> GSK3B
Upregulated BRD7 expression contributes to HSC ferroptosis [BRD7 promotes Lipid ROS, Lipid ROS promotes Ferroptosis, BRD7 inhibits GSH, GSH inhibits Ferroptosis; validated; PMID 32863216] Knockdown of BRD7 suppressed HG-induced ferroptosis, as well as HG-induced Clusterin promoter methylation and HG-inactivated AMPK signaling in GC-1spg cells [BRD7 promotes Ferroptosis; validated; PMID 38992588] -> BRD7
As expected, shRNA-mediated knockdown of SLC25A28 completely abolished the mitochondrial iron accumulation, and, in turn, impaired BRD7 knockin-enhanced ferroptotic cell death (Fig. 4G) and classical ferroptotic events [SLC25A28 promotes mitochondrial iron accumulation, mitochondrial iron accumulation promotes Ferroptosis; validated; PMID 32863216] -> SLC25A28
Thus, Mfn2 appeared to act as a driving role in the evolution of ferroptosis and NASH induced by NaAsO2 [MFN2 promotes 5-HETE, 5-HETE promotes Ferroptosis; validated; PMID 32593899] -> MFN2
Overexpression of DMT1 promoted H/R-induced cell ferroptosis [SLC11A2 promotes Lipid ROS, Lipid ROS promotes Ferroptosis, SLC11A2 promotes ferrous iron, ferrous iron promotes Ferroptosis, SLC11A2 promotes iron deposition, iron deposition promotes Ferroptosis; validated; PMID 32535745] Conversely, DMT1 knockdown by siRNA evidently blocked temozolomide-induced ferroptosis in TG905 cells [SLC11A2 promotes MDA, MDA promotes Ferroptosis, SLC11A2 promotes iron content, iron content promotes Ferroptosis, SLC11A2 promotes Lipid ROS, Lipid ROS promotes Ferroptosis; validated; PMID 34427071] DMT1 silencing reduced Erastin-induced ferroptosis [SLC11A2 inhibits GPX4, GPX4 inhibits Ferroptosis; validated; PMID 37419216] -> SLC11A2
lncRNA ZFAS1 promotes lung fibroblast-to-myofibroblast transition and ferroptosis via functioning as a ceRNA through miR-150- 5p/SLC38A1 axis [ZFAS1 promotes SLC38A1, SLC38A1 promotes Ferroptosis, ZFAS1 promotes Lipid ROS, Lipid ROS promotes Ferroptosis; validated; PMID 32453709] Inhibition of ZFAS1 repressed ferroptosis in mice with DbCM‐ and HG‐treated cardiomyocytes [ZFAS1 inhibits miR‐150‐5p, miR‐150‐5p promotes CCND2, CCND2 inhibits Ferroptosis; validated; PMID 34609043] In conclusion, our results demonstrate that HG-induced ZFAS1 elevation activates ferroptosis in hRECs and the ZFAS1/miR-7-5p/ACSL4 axis may serve as a therapeutic target for endothelial dysfunction in DR [ZFAS1 inhibits miR-7-5p, miR-7-5p inhibits ACSL4, ACSL4 promotes Ferroptosis.; validated; PMID 36092160] -> ZFAS1
Haploinsufficiency of Tsc1 in tubular cells prevents cisplatin-induced tubular cell death and AKI [TSC1 promotes Ferroptosis; validated; PMID 32404875] -> TSC1
Therefore, PLC/PRF/5 cells and Huh7 cells were vulnerable to RSL3 in the presence of TGF-β1 [TGFB1 inhibits xCT, xCT promotes GSH, GSH inhibits Ferroptosis; deduced; PMID 32471991] TGF-β overexpression exacerbated LPS-induced oxidative stress and ferroptosis, reducing cell viability and GSH levels [TGFB1 promotes Ferroptosis; validated; PMID 39671383] -> TGFB1
Alpha synuclein aggregation drives ferroptosis: an interplay of iron, calcium and lipid peroxidation [SNCA promotes Lipid ROS, Lipid ROS promotes Ferroptosis; validated; PMID 32341450] -> SNCA
SIRT3 deficiency is resistant to autophagy‐dependent ferroptosis by inhibiting the AMPK/mTOR pathway and promoting GPX4 levels [SIRT3 inhibits GPX4, GPX4 inhibits Ferroptosis; validated; PMID 32329068] Collectively, our studies indicate that SIRT3 functions to inhibit AKT-dependent mitochondrial metabolism and EMT, leading to ferroptosis and tumor suppression [SIRT3 promotes ACSL4, ACSL4 promotes Ferroptosis; validate; PMID 33872694] -> SIRT3
